GO0000578 embryonic axis specification
Mus musculus, miEAA, miRWalk GO mature

microRNAs (4):
- mmu-miR-758-3p
- mmu-miR-200a-3p
- mmu-miR-324-3p
- mmu-miR-9-5p
